Organism: Mus musculus
Source: miEAA, miRPathDB GO Biological process mature

microRNAs (2):
mmu-miR-3074-1-3p mmu-miR-875-5p

microRNA set: negative regulation of cell motility
